autoimmune glomerulonephritis
Rattus norvegicus, Rat Genome Database disease ontology annotations

An autoimmune disease of urogenital tract that is located in the renal glomerulus.

Identifier: DOID:0040094
Parent terms: is a autoimmune disease of urogenital tract
Evidence codes: ISS sequence or structural similarity

Genes annotated directly (1):
- Fgl2 (fibrinogen-like 2): ISS from MouseDO
